Relations of Homo sapiens GZMK in curated interaction databases, through Pathway Commons

GZMK interacts with ACTG1 (BioGRID) [PMID 19059912]; APEX1 (BioGRID) [PMID 17008916]; GOLGA2 (BioGRID) [PMID 19059912]; HMGB2 (BioGRID) [PMID 17008916]; HNRNPK (BioGRID) [PMID 19059912]; IGSF21 (BioGRID) [PMID 33961781]; ITGB7 (BioGRID) [PMID 33961781]; LIG4 (IntAct/BioGRID) [PMID 21988832]; NPLOC4 (BioGRID) [PMID 20876349]; PNKP (IntAct/BioGRID) [PMID 21988832]; SET (BioGRID) [PMID 17008916, 19059912, 20876349]; TMBIM6 (IntAct/BioGRID) [PMID 32296183]; TUBB3 (BioGRID) [PMID 19059912]; UFD1 (BioGRID) [PMID 20876349]; VCP (BioGRID) [PMID 20876349].